CDAN1
Homo sapiens, miEAA, NPInter mature

microRNAs (19):
hsa-miR-106a-3p, hsa-miR-106b-3p, hsa-miR-1225-3p, hsa-miR-1234-3p, hsa-miR-1287-5p, hsa-miR-136-3p, hsa-miR-17-3p, hsa-miR-20a-3p, hsa-miR-20b-3p, hsa-miR-3152-3p, hsa-miR-378a-3p, hsa-miR-485-3p, hsa-miR-519d-3p, hsa-miR-520g-3p, hsa-miR-520h, hsa-miR-526b-3p, hsa-miR-6884-5p, hsa-miR-744-3p, hsa-miR-93-3p
